negative regulation of transcription by RNA polymerase II (GO:0000122)
Drosophila melanogaster, FlyEnrichr library GO Biological Process GeneRIF

Set type: genes linked to the term through PubMed papers that mention both

Genes (12):
AGO2, BEAF-32, brm, Dcr-2, egr, Hsp83, Nelf-E, piwi, polo, Trl, w, y
